Disease: severe congenital neutropenia 3
Species: Rattus norvegicus
Database: Rat Genome Database disease ontology annotations
Description: A severe congenital neutropenia characterized by bone marrow failure resulting in low numbers of neutrophils, increased susceptibility to bacterial and fungal infections, and increased risk of developing myelodysplastic syndrome or acute myeloid leukemia that has material basis in homozygous or compound heterozygous mutation in the HAX1 gene on chromosome 1q21.3.
Identifier: DOID:0112133
Synonyms: autosomal dominant or sporadic congenital neutropenia; congenital agranulocytosis; infantile agranulocytosis; infantile genetic agranulocytosis; Kostmann's agranulocytosis; Kostmann's syndrome
Parent terms: is a severe congenital neutropenia; is a autosomal recessive disease
Evidence codes: ISO sequence orthology

Genes annotated directly (2):
- Vps45 (vacuolar protein sorting 45 homolog): ISO from CTD PMID:23599270
- Hax1 (HCLS1 associated protein X-1): ISO from CTD; ISO from OMIM; ISO from ClinVar PMID:16199547
